# nuclear membrane disassembly

Organism: Mus musculus
Source: Gene Ontology annotations
Aspect: biological process
Evidence codes: IDA direct assay; IEA electronic annotation; IMP mutant phenotype; ISO sequence orthology; ISS sequence or structural similarity

The controlled breakdown of the nuclear membranes, for example during cellular division.

Genes annotated directly (7):
- Akap8l (A kinase anchor protein 8-like): involved in, ISO
- Atr (ataxia telangiectasia and Rad3 related): acts upstream of, ISS; ISO | involved in, ISO
- Dctn1 (dynactin 1): involved in, ISO
- Ndel1 (nudE neurodevelopment protein 1 like 1): acts upstream of or within, ISS PMID:18809722
- Padi4 (peptidyl arginine deiminase, type IV): involved in, IDA PMID:32170015; IEA; ISO
- Pafah1b1 (platelet-activating factor acetylhydrolase, isoform 1b, subunit 1): acts upstream of or within, IMP PMID:18809722
- Plk1 (polo like kinase 1): involved in, ISO

Further genes annotated to more specific terms (4):
Cdc25a, Cdk1, Chek1, Wee1

Identifier: GO:0051081
Parent terms: is a membrane disassembly; is a nuclear membrane organization
Child terms with annotated genes: mitotic nuclear membrane disassembly (5)
